Gene set: DCTN1
Species: Homo sapiens
Database: Harmonizome dataset Pathway Commons Protein-Protein Interactions
Description: dynactin 1. This gene encodes the largest subunit of dynactin, a macromolecular complex consisting of 10 subunits ranging in size from 22 to 150 kD. Dynactin binds to both microtubules and cytoplasmic dynein. Dynactin is involved in a diverse array of cellular functions, including ER-to-Golgi transport, the centripetal movement of lysosomes and endosomes, spindle formation, chromosome movement, nuclear positioning, and axonogenesis. This subunit interacts with dynein intermediate chain by its domains directly binding to dynein and binds to microtubules via a highly conserved glycine-rich cytoskeleton-associated protein (CAP-Gly) domain in its N-terminus. Alternative splicing of this gene results in multiple transcript variants encoding distinct isoforms. Mutations in this gene cause distal hereditary motor neuronopathy type VIIB (HMN7B) which is also known as distal spinal and bulbar muscular atrophy (dSBMA). [provided by RefSeq, Oct 2008] (NCBI Entrez Gene Database, 1639)
Link: http://www.ncbi.nlm.nih.gov/gene/1639
Set type: interacting protein
Association: protein-protein associations from low-throughput or high-throughput protein-protein interaction data
Measurement: association by data aggregation

Genes (678):
ABCD3, ABCF1, ABCF3, ACIN1, ACTB, ACTL6A, ACTR10, ACTR1A, ACTR1B, ACTR2, ADNP, AFG2A, AFG2B, AGPS, AHNAK, AJUBA, AKT1, AKTIP, ALPG, ALPP, ANAPC1, ANLN, ANPEP, ANXA7, AP1B1,
AP3B1, APBB1IP, APEX1, API5, AQR, ARAP1, ARCN1, ARF4, ARF5, ARF6, ARFGEF2, ARHGEF1, ARHGEF2, ARID1A, ATAD1, ATM, ATR, ATRX, AURKA, AURKB, BABAM1, BAG3, BAZ1A, BBS1, BBS4,
BCAS2, BCL7C, BCLAF1, BICD1, BICD2, BLM, BRD8, BRIX1, BTAF1, BUB1, BUB1B, BUB3, BZW1, BZW2, CAND1, CAPG, CAPZA1, CAPZA2, CARMIL1, CASP2, CASP3, CASP4, CASP7, CCNB1, CCNT1,
CCT2, CCT3, CCT4, CCT5, CCT6A, CCT7, CCT8, CD2AP, CDC16, CDC23, CDC27, CDC37, CDC5L, CDC73, CDK1, CDK11A, CDK11B, CDK12, CDK3, CDK9, CDKN2AIP, CEP76, CHD1L, CHD3, CHD4,
CHD7, CHD8, CHEK1, CHERP, CIAO1, CKAP5, CLIP1, CLP1, CNOT1, CNOT12, CNP, COPA, COPB1, COPB2, COPG1, COPG2, COPS3, COPS5, COPS6, CORO1C, CPNE3, CPSF1, CPSF2, CPSF3, CPSF4,
CPSF7, CSE1L, CSK, CSTF3, CTNNA1, CTTN, CUL1, CUL3, DCTN2, DCTN3, DCTN4, DCTN5, DCTN6, DDX1, DDX17, DDX19A, DDX19B, DDX21, DDX23, DDX39A, DDX39B, DDX3X, DDX41, DDX42, DDX46,
DDX5, DEPDC7, DHRS4, DHX15, DHX8, DHX9, DIAPH1, DIAPH3, DIDO1, DISC1, DMAP1, DNAJA1, DNAJC13, DNM1L, DNM2, DOCK1, DOCK2, DPF2, DRG1, DSP, DST, DTNBP1, DYNC1H1, DYNC1I1, DYNC1I2,
DYNC1LI1, DYNC1LI2, DYNC2H1, DYNC2LI1, DYNLL1, EBNA1BP2, ECPAS, EEF1A1, EEFSEC, EFTUD2, EHD1, EHD4, EIF2S1, EIF2S2, EIF2S3, EIF3E, EIF3G, EIF3H, EIF3I, EIF3L, EIF4A1, EIF4A3, EIF4G2, EIF5B, ELAVL1,
ENAH, ENO3, EPB41, EPPK1, EPS8L2, ETF1, ETV6, EXOC1, EXOC2, EXOC3, EXOC4, EXOC5, EXOC7, EXOSC10, EXOSC6, FANCI, FAR1, FASN, FBXL5, FBXW4, FEN1, FERMT1, FHOD1, FIP1L1, FLNC,
FOLR1, FUBP1, FUS, FYTTD1, G3BP2, GATAD2A, GATAD2B, GCN1, GEMIN4, GJA1, GNA14, GNAI1, GNAI2, GNAI3, GNB1, GNB2, GNPAT, GRB2, GSDME, GSK3B, GSPT1, GSTK1, GTF2I, GTF3C1, GTF3C2,
GTF3C3, GTF3C4, GTPBP4, GULP1, HAP1, HBS1L, HDAC1, HDAC2, HDAC6, HDLBP, HELLS, HIP1R, HIRA, HLTF, HNRNPA0, HNRNPA1, HNRNPA2B1, HNRNPA3, HNRNPAB, HNRNPC, HNRNPD, HNRNPF, HNRNPH1, HNRNPK, HNRNPM,
HNRNPR, HNRNPU, HSD17B4, HSP90AA1, HSP90AB1, HSP90B1, HSPA12A, HSPA5, HSPA8, HSPB1, HSPD1, HTATSF1, HTT, IK, ILF2, ILF3, ILK, IMPDH2, INTS1, INTS12, INTS13, INTS3, IPO5, IPO9, IQGAP1,
IQGAP2, KDM1A, KHDRBS1, KIAA0408, KIF11, KIF21A, KIF23, KIF27, KIF2C, KIF3A, KIF4A, KIFBP, KLHL2, KMT2D, KPNA1, KPNA2, KPNB1, KTI12, LDLRAP1, LGR4, LIMS1, LMNA, LRPPRC, LRRC40, LRRC47,
LRWD1, LUC7L2, MAD1L1, MAGEA6, MAGED2, MAP2K2, MAP2K3, MAP2K6, MAP2K7, MAPRE1, MAPT, MATR3, MBD3, MCCC1, MCM3, MDN1, MED14, MED4, METTL13, MLH1, MLKL, MORF4L1, MORF4L2, MRE11, MSH2,
MSH6, MTA2, MVP, MYC, MYH9, MYO15B, NACC1, NBN, NCAPD2, NCAPG, NCAPH, NCOR1, NCOR2, NDC80, NEK2, NELFB, NELFCD, NFIC, NIBAN2, NIPBL, NOLC1, NONO, NR2C2, NR2F2, NR2F6,
NSF, NSUN5, NUCLEOLIN, NUDC, NUF2, NUP153, NUP155, NUP37, OLA1, ORC2, ORC3, OSBPL1A, OXSR1, PABPC1, PABPN1, PAFAH1B1, PAK1, PAK4, PARP4, PARVA, PARVB, PAXIP1, PBRM1, PCBP2, PCF11,
PDCD6IP, PDLIM7, PELP1, PEX1, PEX10, PEX13, PEX14, PEX16, PEX19, PEX2, PEX3, PEX5, PFDN1, PFKM, PFKP, PGAM1, PHGDH, PICALM, PIK3R4, PKN2, PKP3, PLEC, PLEKHO2, PLK1, PLRG1,
PNN, POGZ, POLD1, POLE, POLR1C, POLR2A, POLR2B, POLR2E, PPP1CA, PPP2R1A, PPP2R1B, PRKAG1, PRKDC, PRPF19, PRPF40A, PRPF6, PRPF8, PSMC1, PSMC2, PSMC3, PSMC4, PSMC5, PSMC6, PSMD1, PSMD11,
PSMD12, PSMD13, PSMD2, PSMD3, PTBP1, PUF60, PUM2, PURA, PWP1, RAB6A, RAB7A, RACGAP1, RAD18, RAD21, RAD50, RAE1, RAI14, RALY, RANBP2, RANBP9, RANGAP1, RBBP5, RBBP7, RBL2, RBM10,
RBM14, RBM15, RBM17, RBM39, RBM4, RBM45, RBMX, RCOR1, RFC2, RFC3, RFC4, RFC5, RFXANK, RIF1, RILP, RING1, RIOK1, RNF168, RNF2, ROCK2, RPGR, RPL12, RPL13, RPL19, RPL22,
RPL23A, RPL3, RPL31, RPL36, RPL4, RPL7A, RPL8, RPLP0, RPS14, RPS18, RPS19, RPS25, RPS3, RPS6KA4, RPS6KB2, RTCB, RUVBL1, RUVBL2, SAP30BP, SAR1A, SART1, SCYL2, SEC23A, SEC23B, SEC24D,
SEC31B, SEH1L, SEPTIN7, SEPTIN9, SETX, SF3A1, SF3A3, SF3B1, SF3B2, SF3B3, SF3B4, SFPQ, SH3KBP1, SHCBP1, SHOC2, SHROOM3, SMARCA2, SMARCA5, SMARCAD1, SMARCB1, SMARCC1, SMARCC2, SMARCD1, SMARCE1, SMC1A,
SMC2, SMC3, SMC4, SMCHD1, SMN2, SMURF1, SNAP29, SND1, SNRNP200, SNRNP40, SNRNP70, SNRPB2, SNRPD3, SNUPN, SNW1, SNX1, SNX4, SNX6, SOD1, SPTAN1, SPTBN1, SPTBN2, SQSTM1, SRP19, SRP54,
SRP68, SRP72, SRRM1, SRRM2, SRSF1, SRSF11, SRSF2, SRSF3, SRSF5, SRSF6, SRSF7, STAG1, STAT1, STRN4, SUGT1, SUMO2, SUPV3L1, SYMPK, SYNCRIP, TAF12, TAF9, TAOK1, TARDBP, TBL1XR1, TCP1,
TCP11L1, THOC1, THOC2, THRAP3, TIAL1, TLN1, TMPO, TOX4, TP53RK, TRAP1, TRIM28, TRIP12, TRIP13, TRUB1, TSG101, TTC1, TTK, TUBA1A, TUBA1B, TUBA3C, TUBA3E, TUBA4A, TUBB, TUBB1, TUBB2A,
TUBB2B, TUBB3, TUBB4A, TUBB4B, TUBB6, TUBB8, TUBG1, TUBG2, TUBGCP2, TUBGCP3, TUFM, TWF1, U2AF1, U2AF2, U2SURP, UBA5, UBC, UBE2M, UBE2N, UBE2Q1, UBL4A, UCHL5, UNC45A, UPF1, UPF2,
USO1, USP39, USP48, VASP, VHL, VIM, VPS33B, VRK1, WAPL, WASHC2A, WASHC2C, WASHC4, WASHC5, WDR18, WDR33, WDR5, WIZ, WWC1, XPO6, XRCC6, XRN2, YBX3, YTHDC2, YY1, ZNF326,
ZNF512B, ZNF638, ZNF8
